Set: SARS Perturbation; 254 Up Genes from GEN3VA Mouse Lung; Accession: GSE19137 Platform: GPL1261 Entry 2
Species: Mus musculus
Database: Enrichr library COVID-19 Related Gene Sets 2021
Study: GSE19137
Set type: gene sets from coronavirus studies: infection signatures, host interactors and screen hits
Resource: https://maayanlab.cloud/covid19/

Genes (243):
Tuba1b, Clic3, Rplp2, Basp1, Tnnc1, Zbp1, Ifi35, Atp6v0c, Pfn1, Plvap, Fth1, Ap2m1, Tgm2, Myl2, Ccl5, Dynll1, Actb, Myl7, Ctss, Rsad2, Tek, Myl12b, Jun, Ifih1, Plscr3,
CCL13, Sparc, Capns1, Cldn18, Irf1, Kdr, Pltp, Nherf2, Ifitm3, Hspb1, Ldha, Vamp8, Cd274, Ifit2, Zfp36, Lmo2, Pomp, Ndufs6, Stat1, Snx3, Dazap2, Ramp2, Clic4, Eif5a, HLA-A,
Cox8a, Parp14, Litaf, Ifit1, Psmb10, Ifit1bl2, Mafk, Prx, Rap1b, Pisd, Tpt1, Mgp, Gstp1, S100a6, Vdac2, Ifi44l, Srsf9, Psmb5, Cdkn1a, Samhd1, Tmem160, Cldn5, Ppp1ca, Psme2, Krt7,
Tmcc2, Ido1, Cyp4b1, Gpx1, Fkbp1a, Txn1, Anxa3, Samd9l, Tpm3, Mapk11, Tspan7, Actc1, Psenen, Ifi204, LGALS9B, Pnp, Serpinb9, Cmpk2, Nme2, Manf, Tapbp, Daxx, Tspo, Cyba, Clic5,
Ihh, Itm2b, Icam1, Cox6a1, Plac8, Bcl6b, Ppia, Sumo2, Uqcrb, Sqstm1, Krt80, Isg20, Rps2, Uba1, Laptm4a, Tor1aip1, Irgm1, Rras, Tmbim6, Parp9, Tubb4a, Dusp1, Shisa5, Vps28, Egfl7,
Myoz2, Klf2, Gbp3, FCGR1A, Psmb8, Rnf213, Trafd1, Chmp4b, Mrpl20, Ehd4, Cd200, Psmb9, Fcer1g, Ly6e, Tuba1a, Rhoa, C1qbp, Epas1, Id3, Ybx1, Ywhah, Ndufs3, Oas1b, Trappc6b, Sox18,
Syf2, Egr1, Eef1a1, Psmc2, Psma2, Ndufa3, Gbp2, Hsp90ab1, Msn, Psmd3, Arpc3, Emp3, Ifitm2, Gnai2, Pfdn6, Eef2, Oasl2, Rtp4, Ifi44, Sdhb, Anxa5, Cxcl3, Tmem176b, Ccnd1, Akr1a1,
Arl6ip4, Mapk3, Dtx3l, Cxcl10, Nupr1, Eif3g, Ppp1r14a, Gbp4, Cryab, Rac1, Ier3, Fau, Parp12, Fos, Arhgdia, Lgals3bp, Ager, Gnb2, Xaf1, Tnnt2, Irf7, Dnajc8, Lyve1, Nmi, Nppa,
Krt18, Gabarap, Usp18, Smdt1, Gbp6, Sh3bgrl3, Rela, Hpcal1, Apod, Helz2, Psme1, Rnf114, Prdx5, Rheb, FTL, Cd226, Xdh, Ca2, Grn, Lgals3, Actg1, Trim25, Phf11, Cnn2, Pcbp1,
Hopx, Snrpb, Col4a2, Rpl7a, Arpc2, Iscu, Myl12a, Gdpd3, Psmb6, Gbp7, Ifit3, Bag1, B2m, Atf3, Cav1, Ubc, Drap1, Atf5
